Organism: Homo sapiens
Source: miEAA, NPInter mature

microRNAs (27):
- hsa-miR-1180-3p
- hsa-miR-1324
- hsa-miR-143-3p
- hsa-miR-188-3p
- hsa-miR-1915-3p
- hsa-miR-1972
- hsa-miR-212-5p
- hsa-miR-221-3p
- hsa-miR-3153
- hsa-miR-3189-3p
- hsa-miR-339-5p
- hsa-miR-362-5p
- hsa-miR-376a-3p
- hsa-miR-376b-3p
- hsa-miR-381-3p
- hsa-miR-4316
- hsa-miR-4323
- hsa-miR-433-3p
- hsa-miR-4770
- hsa-miR-485-3p
- hsa-miR-500b-5p
- hsa-miR-516a-3p
- hsa-miR-516b-3p
- hsa-miR-570-3p
- hsa-miR-6088
- hsa-miR-6866-3p
- hsa-miR-6884-5p

microRNA set: GSTK1
